# mrk

Organism: Homo sapiens
Source: Harmonizome dataset GeneRIF Biological Term Annotations
Set type: biological term
Association: gene-biological term associations from literature-supported statements describing functions of genes
Measurement: association by literature curation

Genes (8):
MYL1 RHOC MAPK14 MAP3K20 BAG6 MAK MAPK12 MAPK3
